Organism: Mus musculus
Source: MSigDB 2026.2.Mm, Mammalian Phenotype Ontology

Members (33):
Rfx6, Tk1, Agtr2, E2f1, Tle3, Thbs1, Egfr, Sec23b, Arl3, Prss3b, Fgf10, Pdpk1, Ift88, Onecut1, Plvap, Uox, Col5a3, Fbxl20, Tmed6, Rdh10, Slc2a2, Pbx1, Pdx1, Fgfr2, Cftr,
Prox1, Hlx, B9d2, Hnf1a, Sik3, Atf4, Morc2a, Cpa1

Set: MP_SMALL_PANCREAS
decrease of the size of the pancreas compared to controls
Exact source: MP:0004247
